Cebpd (CCAAT/enhancer binding protein delta)
Mus musculus, TransmiR v3, literature

Activated microRNAs (1):
- mmu-mir-96: cardiac tissue, ChIP; PMID 37752084
